Organism: Mus musculus
Source: Gene Ontology annotations
Aspect: molecular function
Evidence codes: IBA biological aspect of ancestor; IDA direct assay; IEA electronic annotation; IGI genetic interaction; ISO sequence orthology; ISS sequence or structural similarity

Genes annotated directly (2):
- Csl: enables, IEA; ISO
- Cs: enables, IGI with Csl (occurs in mitochondrial matrix) PMID:31857692; IDA PMID:32212192; IEA; ISS; 3 more

GO term: citrate synthase activity
Catalysis of the reaction: acetyl-CoA + H2O + oxaloacetate = citrate + CoA.
Identifier: GO:0036440
Synonyms: citrate (Re)-synthase activity; citrate (Si)-synthase activity
Parent terms: is a acyltransferase activity, acyl groups converted into alkyl on transfer
